# TGBC1TKB

Organism: Homo sapiens
Source: Harmonizome dataset DepMap CRISPR Gene Dependency
Set type: cell line
Association: gene-cell line associations by sensitivity of cell line to gene knockdown
Measurement: relative cell proliferation

cell line derived from Biliary Tract Carcinoma Metastasis (Cell Model Passports, SIDM00252)

Genes (857):
SEC11C, VSIR, HLTF, RNF43, LAG3, CIMIP5, MND1, NABP1, ZIC1, STARD5, CRYM, GPR151, ZNF623, AMPH, SLC13A4, ATM, VWA8, PLPPR2, COQ9, GHRL, SLC6A16, TMX4, NSD1, PMEPA1, DRC10,
TMPRSS9, ATL3, LRRC61, FBXO15, BICDL1, TMEM178B, ADAMTS5, MGAT3, CABP5, NRG4, NMUR2, PRKAG3, ALX1, SLC25A17, RXRG, BTRC, FSTL3, ERLEC1, SARAF, GOLGA7B, PSME4, RAB3IP, TENT5B, EDN3, CAV2,
CCT8L2, KRTAP10-8, TAOK1, SERHL2, B3GALT5, KLHL35, PRRT2, RXRB, GPBP1, ACER1, CYTL1, MARCHF2, FAM170B, NEK1, STXBP5L, CHRNA7, LRRC49, MAP3K20, ABL2, KRT27, MAP7D2, PCDH19, AGT, LYPD6B, ETV3,
FCHSD1, LGALS9C, COL11A1, RNASE4, TLE1, PCDHA9, STK24, NPHP4, FBXO41, SLC17A3, MSX1, GLA, XPNPEP3, ERP29, OSR1, MEGF11, FKTN, ZNF791, IGFBP1, PRICKLE3, SNX20, TOMM6, TCF7L1, FKRP, PRKAR1B,
CATSPERD, PTK7, ARL6IP6, YOD1, CCDC185, TEX9, CARNMT1, FNDC8, LHFPL2, MAP4K4, LRRC24, ASF1A, KRTAP13-2, RREB1, PDE7A, IL36G, MGAM, YPEL4, CBX7, LEPROTL1, CELF4, IL24, GARIN1B, DNAJC21, AHSG,
FAM110C, OR8K1, THEM6, CNTF, STX6, GNAI3, CD180, TACO1, PDCD10, SMCHD1, MAD1L1, TBR1, ZMYM4, USP16, OR1N1, ATG14, KLHDC10, IGSF6, TMEM185B, ADIRF, RETREG1, NR2C2, BIN1, PNLIP, VAV1,
BCL9, PEX12, CCK, TMEM219, LYPD1, STK16, MTARC1, ADAMTS9, LYPD4, CRH, MARCHF3, TPK1, PDC, LHX2, EZH1, CDH1, RCN3, TENT4B, CFAP410, RTKN2, SPACA1, RTN4R, LZTFL1, HBB, OR13A1,
USP24, KCNA5, MGA, F3, GZMA, CCDC149, TIMM21, GBP1, STK38L, ZNF219, DDIT4L, CD82, RUBCNL, BLVRB, TPRN, UBL7, TMEM14B, FAM3C, CLXN, MBOAT4, DNAL4, NR5A2, SLC47A2, DLX1, IL2RB,
C1QL2, ATPAF2, GDF5, LEPR, KLK13, RPRM, ARHGAP33, NNT, SWSAP1, IER3, TMEM125, SH2D3A, MTERF1, ZNF497, PRKCI, SLC2A14, TMC3, MBLAC2, BAX, KCNAB3, CFC1, UBE2A, NTRK3, DUSP10, CTNNA1,
INTU, NXN, PHGDH, ZNF226, LRRN4, ATP8B1, NUPR1, CLUH, REPIN1, NSUN5, NAGS, MORC2, MAPK7, FRK, DTNB, STAC2, ARHGAP29, CHD1, TFPI2, CNTNAP3B, HBS1L, SERTAD3, HTR1B, COX15, OR5W2,
PTPRF, CPA1, RDH11, OR8K5, PILRA, CASP14, GANC, IFNL2, SAMHD1, KLF2, SPAG17, PNMA8A, ICAM2, EHF, YWHAB, CES5A, TBC1D9B, CLU, RHOV, EGR2, ARHGEF16, SEMA5A, NPPA, FANCC, CFAP69,
GRK2, ZNF541, CLRN2, BECN1, OR1N2, CLNK, LARP4, ZNF503, CUL9, TCTN1, CCKAR, RPGRIP1L, MYD88, NME6, HECTD3, PRKACG, ROR1, NR6A1, SMTN, PXMP4, SCX, DEDD2, ANKRD13B, LCE3D, GPATCH2L,
PEAR1, AMFR, KLHL36, OR6B1, PRR14L, TAF3, PNLDC1, BAIAP2L2, HOGA1, LCNL1, NPM2, SCAND1, TIGD7, COL6A1, C1QTNF5, STAT5A, RPE65, GRIN2B, MXD1, PGP, NONO, GSS, IRGC, ATRNL1, ATG4C,
RGL1, LY6G5B, KRTAP4-4, HNRNPF, ZFAND3, CALHM4, ALAS1, ENDOD1, DMAC1, PDXP, ARX, HSD17B4, DPY19L1, C4BPB, FBXL5, PRKACA, ADNP, FUT7, ATP2B1, PHIP, TAS1R1, INO80D, TPRG1, C1orf116, TSEN15,
PARD6B, SLC15A4, FNDC11, COQ5, DHRS13, DUS1L, OR9G4, TRPA1, GCGR, KRT5, ARMCX6, RBBP7, PHTF2, TMEM41A, MFGE8, THOP1, ACTN4, ADAMTS4, COMP, H4C1, TENT2, CLTA, SYDE2, RALGAPA1, MMP16,
CD14, POR, SLC6A14, KRTAP9-9, SCO2, TUBA3E, CCDC74B, OR5M1, CTNND1, PSPC1, PLAU, MB21D2, BAD, LGALS2, PPCDC, KLK15, MYG1, LHFPL6, GPR15LG, CHAC1, SSTR2, SEC22C, NGRN, SPTLC2, CC2D2B,
MECR, KAT14, BID, MDC1, HSF4, RGS9, PICALM, RIC8B, STIP1, GPD2, ZNF16, IFT80, CEACAM16, SFI1, MAP3K7CL, SLC39A8, NRSN1, ARSJ, PTGS2, PENK, C6orf163, PRDX1, UGCG, IWS1, IPO5,
MT1M, GAP43, BTC, TNC, DIPK2B, OR51Q1, ATP12A, PCDHA8, IGFL4, DCAKD, PURG, TM7SF2, OTP, TGM2, LYPLAL1, CZIB, TMEM116, SLC35H1, RIF1, GPR78, KLHL21, OR2B3, ALKAL1, SLC25A19, GCC2,
ANXA2, ZNF146, TAX1BP3, ERI3, ZCCHC7, PHC2, OR4K13, SIL1, TCN1, FZR1, SRM, IFIT1, LRRC38, ATP6V0A2, MAPKAPK3, SLC25A39, ACADS, TBC1D1, DACH1, CNDP1, RPUSD3, TMEM95, FAH, TIFA, OXSM,
TRPC7, CIMAP1C, SLC5A3, GPR3, KRT39, MYL4, SCAF1, PODN, CAPS, TARBP2, RABGAP1L, PCDH8, CWF19L1, FNDC9, TSPAN3, DUOXA1, INIP, ITGA6, GJB5, CELA3B, FAHD2B, MAPRE1, ZSWIM8, SLC25A34, ZNF438,
RABL2A, KLK10, PPP4R1, PCGF6, PADI4, ATP5IF1, GPR4, UQCC5, PLAC9, RTN4IP1, WBP4, CYS1, MINPP1, ACOX1, AP2A1, OR10R2, SELE, GLS, MTG1, SLC9A7, ZNF473, FSTL5, DPEP2, GABRG1, PYGO1,
OR5AN1, OR8G5, SLIT3, IL25, RBM47, APOC4, NBN, MYO7B, ZC3H15, MAGEB2, CAPNS1, CEACAM8, CD320, HHIPL1, COX8A, ANKRA2, CAMK2G, EDAR, RNF185, SAC3D1, IBA57, ENTREP3, RHOT2, MED16, IGSF5,
UBE2G2, FREM2, ETFBKMT, STAT3, NFU1, SLAMF1, OR2A2, RNF19B, ACOT8, CTSF, SRSF12, GTPBP3, DIAPH2, SCT, PURB, TMEM217, GJA3, SH3BP4, EEF1AKMT4, ULBP3, CREBBP, PEX1, TLL2, GRSF1, PET117,
ADCY8, RTP1, ZFX, PTPRE, CFAP77, TMEM70, LRIG1, STK10, NEURL1B, POLG2, MTMR6, ERBB4, DEPDC4, NRP1, MCM8, DPP8, CCDC14, TADA2B, MRPL30, NDUFB2, CREB1, PPID, NPBWR1, PLEKHH3, POU4F1,
SEMA4F, INO80E, TAC3, SOWAHC, C22orf42, BPI, MLN, DCAF15, CETP, CASZ1, PEAK1, ZNF785, TNFAIP2, SLC17A7, SEPTIN12, CYLC1, SCRT1, EIF5AL1, NXNL2, C9orf85, TEKTL1, KDM2B, SOX9, EGFR, SLC46A3,
LRRC3, FHL3, ZFAND5, TMEM11, MRFAP1, PRKAR2A, TMEM135, C2orf15, KYAT1, MTR, DST, AMIGO2, SOHLH1, UVRAG, PCDH17, ACYP2, SSX3, TBC1D9, SDCBP, ZNF398, MUC22, TMEM74B, NDUFC1, ADGRA3, OR5M3,
ZNF562, PXT1, ANXA8, PDXK, GLIPR1L1, PITRM1, RMND1, SYT2, RPS6KB2, NOA1, TMEM52B, MIPEP, KRT12, CXCL12, HSPA14, SMO, SPATA45, AKAP12, DHX30, FOXN4, RNF152, CA1, CDH19, SSC4D, SREBF1,
FAM47E, GATC, ACYP1, APOL6, H2BC26, MARK1, ZBED2, TPH1, PJVK, PMVK, MITD1, TEKTIP1, GPR45, SEBOX, BRPF3, CYB561D1, PLA2G4E, DLD, KRTAP9-6, PAXIP1, CCS, ZSCAN20, DDX31, LRIG2, ZNF628,
SLC5A4, NIPSNAP1, FLVCR1, CCP110, SUSD5, SYT7, CBX1, ZFP42, GUCY1B1, EMILIN3, NDUFS7, RNASE7, TREM2, METTL18, PRSS55, PEX6, CSGALNACT1, MCUR1, NEDD9, OLIG2, SLPI, TADA3, ARMC5, GASK1B, TSLIG3B,
TRIM56, IGSF8, NCAM2, NAPRT, TRUB2, LIN54, BOD1L1, WAPL, RPRD2, AQP1, UGT2B28, ESRP1, ASPNAT, KRT78, FAM151B, KICS2, ABCB1, STEAP3, HSP90AA1, ATP9B, TIPARP, PGM3, SPTAN1, OR5B17, CYB5B,
ERICH1, DIPK1B, XKR4, DBNL, CHRNA2, C1QTNF9B, MS4A4A, DNPH1, PALB2, UXS1, ZNF282, HSD11B1L, PAPOLG, IGSF3, CARHSP1, WDR76, ZNF239, MNS1, ROCK2, MAB21L1, TUSC2, TMEM263, XRCC4, OR4K17, PRAMEF14,
USP15, EMC6, LYPD5, GRP, TREML4, PTDSS1, NEU1, GADD45A, PTGR2, RNF31, ECSIT, SLC30A2, GSC, PNMA1, APOC2, GPR75, HNRNPR, STAG2, CCDC184, PDSS1, QTRT1, POLG, RRH, ZGPAT, RPIA,
NAA11, CDK2AP2, GATB, SPRED2, ACOXL, HARS2, S100P, HID1, DHODH, ZFP36L2, TRIM16, ACRV1, ATF7IP, NT5C1B, SLC43A3, UQCR10, COX10, TMX2, SPIC, RAX, TAF5L, NDUFB11, ZNF229, NALF2, TMEM200A,
SLC7A5, DCLK1, B3GNT6, TGIF1, MRPL47, COL23A1, ABCD3, MTHFD2, OR10Q1, CXXC1, UGGT1, RBM26, TMEM243, TNFRSF19, TAGLN2, CEP89, OR5P2, HROB, DLGAP4, SLC37A3, FANCM, H2AC11, TGM4, PKHD1, SETD2,
CTDSPL2, ARMH3, ARHGEF5, OR5T3, GRM8, GP9, GNPNAT1

Link: https://depmap.org/portal/cell_line/ACH-001861
